# VCY

Organism: Homo sapiens
Source: Harmonizome dataset Pathway Commons Protein-Protein Interactions
Set type: interacting protein
Association: protein-protein associations from low-throughput or high-throughput protein-protein interaction data
Measurement: association by data aggregation

variable charge, Y-linked. The protein encoded by this gene is a member of a family of human VCX/Y genes. This gene family has multiple members on both X and Y chromosomes, and all are expressed exclusively in male germ cells. Members of the VCX/Y family share a high degree of sequence identity, with the exception that a 30-bp unit is tandemly repeated in X-linked members but occurs only once in Y-linked members. VCX/Y genes encode small and highly charged proteins of unknown function. This gene encodes a small, positively charged protein. The presence of a putative bipartite nuclear localization signal suggests that this gene encodes a nuclear protein. The genome has two identical copies of this gene within a palindromic region; this record represents the more centromeric copy. [provided by RefSeq, Jul 2008] (NCBI Entrez Gene Database, 9084)

Genes (92):
- RPL22 (ribosomal protein L22)
- SART3 (spliceosome associated factor 3, U4/U6 recycling protein)
- RPS28 (ribosomal protein S28)
- NOP16 (NOP16 nucleolar protein)
- PPP2R3B (protein phosphatase 2 regulatory subunit B''beta)
- UBE2S (ubiquitin conjugating enzyme E2 S)
- EBAG9 (estrogen receptor binding site associated antigen 9)
- CLIP4 (CAP-Gly domain containing linker protein family member 4)
- SPACA9 (sperm acrosome associated 9)
- CYREN (cell cycle regulator of NHEJ)
- RAD51AP1 (RAD51 associated protein 1)
- SPC24 (SPC24 component of NDC80 kinetochore complex)
- CTTN (cortactin)
- HRAS (HRas proto-oncogene, GTPase)
- MAP2 (microtubule associated protein 2)
- CSNK2A2 (casein kinase 2 alpha 2)
- ELOF1 (elongation factor 1)
- UBD (ubiquitin like modifier D)
- KLF3 (KLF transcription factor 3)
- APP (amyloid beta precursor protein)
- ASXL1 (ASXL transcriptional regulator 1)
- TERF1 (telomeric repeat binding factor 1)
- TMA7 (translation machinery associated 7 homolog)
- PSMD4 (proteasome 26S subunit ubiquitin receptor, non-ATPase 4)
- SRSF9 (serine and arginine rich splicing factor 9)
- DDX55 (DEAD-box helicase 55)
- KANSL2 (KAT8 regulatory NSL complex subunit 2)
- AURKA (aurora kinase A)
- GCC1 (GRIP and coiled-coil domain containing 1)
- NOC2L (NOC2 like nucleolar associated transcriptional repressor)
- SRSF5 (serine and arginine rich splicing factor 5)
- ANAPC15 (anaphase promoting complex subunit 15)
- C1orf35 (chromosome 1 open reading frame 35)
- TTLL7 (tubulin tyrosine ligase like 7)
- EPB41L4A (erythrocyte membrane protein band 4.1 like 4A)
- EHHADH (enoyl-CoA hydratase and 3-hydroxyacyl CoA dehydrogenase)
- HMGB2 (high mobility group box 2)
- OTUD6B (OTU deubiquitinase 6B)
- CNOT8 (CCR4-NOT transcription complex subunit 8)
- KDM4D (lysine demethylase 4D)
- IFRD2 (interferon related developmental regulator 2)
- RABEPK (Rab9 effector protein with kelch motifs)
- PDAP1 (PDGFA associated protein 1)
- DNAJC8 (DnaJ heat shock protein family (Hsp40) member C8)
- NOPCHAP1 (NOP protein chaperone 1)
- DRAP1 (DR1 associated protein 1)
- CCNG1 (cyclin G1)
- NCBP3 (nuclear cap binding subunit 3)
- MAPKAPK5 (MAPK activated protein kinase 5)
- C8orf33 (chromosome 8 open reading frame 33)
- TBC1D22B (TBC1 domain family member 22B)
- SUPT16H (SPT16 homolog, facilitates chromatin remodeling subunit)
- SLAIN2 (SLAIN family member 2)
- ZNF239 (zinc finger protein 239)
- PRR15 (proline rich 15)
- CCDC28A (coiled-coil domain containing 28A)
- HMGN3 (high mobility group nucleosomal binding domain 3)
- CALU (calumenin)
- EIF1AY (eukaryotic translation initiation factor 1A Y-linked)
- FOS (Fos proto-oncogene, AP-1 transcription factor subunit)
- VRK1 (VRK serine/threonine kinase 1)
- SPANXN4 (SPANX family member N4)
- RPL30 (ribosomal protein L30)
- DUX3 (double homeobox 3)
- GLIPR2 (GLI pathogenesis related 2)
- RPL29 (ribosomal protein L29)
- SRP19 (signal recognition particle 19)
- POLB (DNA polymerase beta)
- TRIM44 (TRIM family member 44)
- MAPKAPK3 (MAPK activated protein kinase 3)
- NOL7 (nucleolar protein 7)
- DEXI (Dexi homolog)
- MSL3 (MSL complex subunit 3)
- HYCC2 (hyccin PI4KA lipid kinase complex subunit 2)
- PPARG (peroxisome proliferator activated receptor gamma)
- PIN4 (peptidylprolyl cis/trans isomerase, NIMA-interacting 4)
- RPL23A (ribosomal protein L23a)
- AMMECR1L (AMMECR1 like)
- DENND6B (DENN domain containing 6B)
- WDR5 (WD repeat domain 5)
- PCLO (piccolo presynaptic cytomatrix protein)
- INTS3 (integrator complex subunit 3)
- FGF12 (fibroblast growth factor 12)
- IPPK (inositol-pentakisphosphate 2-kinase)
- SERTAD1 (SERTA domain containing 1)
- CCNB3 (cyclin B3)
- NR4A1 (nuclear receptor subfamily 4 group A member 1)
- SPRR4 (small proline rich protein 4)
- TMEM252 (transmembrane protein 252)
- RPL39L (ribosomal protein L39 like)
- GARIN6 (golgi associated RAB2 interactor family member 6)
- DYNC1I1 (dynein cytoplasmic 1 intermediate chain 1)

Link: http://www.ncbi.nlm.nih.gov/gene/9084
